GO term: rRNA pseudouridine synthase activity
Species: Homo sapiens
Database: Gene Ontology annotations
Description: Catalysis of the reaction: a uridine in rRNA = a pseudouridine in rRNA. Conversion of uridine in an rRNA molecule to pseudouridine by rotation of the C1'-N-1 glycosidic bond of uridine in RNA to a C1'-C5.
Identifier: GO:0120159
Parent terms: is a pseudouridine synthase activity; is a catalytic activity, acting on RNA
Aspect: molecular function
Evidence codes: IEA electronic annotation

Genes annotated directly (2):
- RPUSD4 (RNA pseudouridine synthase D4): enables, IEA
- DKC1 (dyskerin pseudouridine synthase 1): enables, IEA
